Organism: Mus musculus
Source: miEAA, miRWalk GO mature

microRNAs (29):
- mmu-miR-26a-5p
- mmu-miR-15a-5p
- mmu-miR-20b-5p
- mmu-miR-125b-5p
- mmu-miR-298-5p
- mmu-miR-340-5p
- mmu-miR-19b-3p
- mmu-miR-150-5p
- mmu-miR-124-3p
- mmu-miR-301b-3p
- mmu-miR-351-5p
- mmu-miR-16-5p
- mmu-miR-1a-3p
- mmu-miR-122-5p
- mmu-miR-24-3p
- mmu-miR-149-5p
- mmu-miR-17-5p
- mmu-let-7b-5p
- mmu-miR-181a-5p
- mmu-miR-324-3p
- mmu-miR-9-5p
- mmu-miR-7b-5p
- mmu-miR-93-5p
- mmu-miR-133a-3p
- mmu-miR-190a-5p
- mmu-mir-483
- mmu-miR-29b-3p
- mmu-miR-34b-5p
- mmu-miR-758-3p

microRNA set: GO0030141 secretory granule
